# acid phosphatase activity

Organism: Aspergillus nidulans FGSC A4
Source: Gene Ontology annotations
Aspect: molecular function
Evidence codes: IBA biological aspect of ancestor; IEA electronic annotation; IMP mutant phenotype

Catalysis of the reaction: an orthophosphoric monoester + H2O = an alcohol + phosphate, with an acid pH optimum.

Genes annotated directly (5):
- ANIA_07142 (protein pacA): enables, IMP PMID:12620258; IMP PMID:14301537; IEA
- ANIA_05512 (Mg-dependent acid phosphatase): enables, IBA
- ANIA_04055 (acid phosphatase PHOa): enables, IEA
- ANIA_02360 (purple acid phosphatase family protein): enables, IBA; IEA
- ANIA_09186 (protein aphA): enables, IBA; IEA

Identifier: GO:0003993
Parent terms: is a phosphatase activity
